glutamatergic neuron
Caenorhabditis elegans, Alliance of Genome Resources curated wild-type expression

neuron that uses glutamate as a vesicular neurotransmitter.

Identifier: WBbt:0006829
Parent terms: is a neuron
Child terms with annotated genes: M3 neuron (40); ASH (167)

Genes expressed here (4):
- acc-2 (Acetylcholine-gated chloride channel subunit acc-2): (Nematoda Life Stage, in situ reporter) PMID:26705699
- mgl-2 (G-protein coupled receptors family 3 profile domain-containing protein): (Nematoda Life Stage, in situ reporter) PMID:31015396
- acc-1 (Acetylcholine-gated chloride channel subunit acc-1;Ligand-gated ion channel 50): (Nematoda Life Stage, in situ reporter) PMID:26705699
- F58H1.7 (Prohormone-4): (Nematoda Life Stage, in situ reporter) PMID:29224722

Further genes annotated to more specific terms (183):
egl-4, ift-81, kqt-3, npr-19, tub-1, srx-105, unc-7, lgc-38, ceh-54, qui-1, srd-10, mps-1, mef-2, ttx-7, cam-1, srz-27, ins-1, die-1, sri-5, che-3, srm-5, srd-15, jbts-14, ser-5, ser-3,
mapk-15, tbb-4, nlp-3, ceh-23, peli-1, srm-4, daf-11, rgs-3, inx-3, srxa-7, sru-12, flp-13, ser-1, ceh-13, unc-8, gpa-1, ceh-89, octr-1, srh-28, srh-210, ceh-30, sri-21, osm-9, ser-7, daf-2,
nlp-15, ceh-48, odr-8, srh-211, srh-56, srg-25, rig-6, flp-18, gpa-3, sri-26, osm-10, osm-6, unc-47, C33A12.4, cank-26, srab-9, nphp-1, gpa-15, zfh-2, srm-2, nsy-7, trpa-1, ceh-38, daf-25, R102.2,
kvs-1, sru-8, cysl-1, ceh-100, spp-9, dyf-3, ceh-34, selt-1.1, srz-32, gpa-11, maph-9, srab-11, ceh-41, nhr-79, dyf-11, pkc-1, arr-1, str-84, sru-38, lin-41, odr-4, ceh-82, glr-8, srz-1, lite-1,
srb-17, srh-74, srh-15, gpc-1, grld-1, eat-4, hda-3, srsx-28, srab-24, ceh-58, npr-1, srv-5, nphp-4, srh-79, arrd-17, egl-3, dyf-2, lin-11, srv-11, sri-14, tmc-1, gpa-14, srn-1, tyra-2, hlh-2,
srh-18, egl-43, dcar-1, egl-36, srm-1, ntr-2, che-7, tax-6, exc-7, ceh-44, glp-1, ugt-56, Y55D5A.1, srx-47, ceh-39, ceh-21, srd-16, ceh-88, srh-10, osm-3, mir-124, srab-7, sra-25, srh-7, npr-2,
srb-6, grk-2, gpa-6, flp-21, ceh-74, srh-218, kin-29, srh-5, srz-45, inx-19, lgc-56, arrd-4, srab-8, str-114, mks-5, srv-21, ceh-2, hda-4, ocr-2, mnm-2, aqp-5, unc-42, srx-97, sra-6, gpa-13,
sng-1, sre-4, K07C11.10, pnc-1, dpy-14, odr-3, ntr-1, unc-103
